O-acyl-L-carnitine transmembrane transporter activity
Saccharomyces cerevisiae S288C, Gene Ontology annotations

Enables the transfer of O-acyl-L-carnitine from one side of a membrane to the other. O-acyl-L-carnitine is the condensation product of a carboxylic acid and carnitine and is the transport form for a fatty acid crossing the mitochondrial membrane.

Identifier: GO:0015227
Parent terms: is a quaternary ammonium group transmembrane transporter activity
Child terms with annotated genes: carnitine:O-acyl-L-carnitine antiporter activity (1)
Aspect: molecular function
Evidence codes: IBA biological aspect of ancestor

Genes annotated directly (1):
- CRC1 (carnitine:acyl carnitine antiporter): enables, IBA
